Organism: Homo sapiens
Source: GenCC gene-disease validity submissions

Genes (1):
- BORCS8 (BLOC-1 related complex subunit 8): moderate (autosomal recessive, G2P) PMID:38128568; strong (autosomal recessive, PanelApp Australia) PMID:38128568

Disease: neurodegeneration, infantile-onset, with optic atrophy and brain abnormalities
Identifier: MONDO:0975837
